Relations of Homo sapiens RNVU1-18 in curated interaction databases, through Pathway Commons

RNVU1-18 interacts with TRIM25 (BioGRID) [PMID 29117863].